Organism: Homo sapiens
Source: Gene Ontology annotations
Aspect: molecular function
Evidence codes: IDA direct assay; IMP mutant phenotype

Genes annotated directly (4):
- FLVCR1 (FLVCR choline and heme transporter 1): enables, IDA (part of phospholipid biosynthetic process) PMID:38693265; IDA PMID:38778100; IMP PMID:39306721
- FLVCR2 (FLVCR choline and putative heme transporter 2): enables, IDA PMID:38778100
- SLC44A1 (solute carrier family 44 member 1): enables, IDA PMID:33789160
- SLC44A2 (solute carrier family 44 member 2 (CTL2 blood group)): enables, IDA PMID:33789160

GO term: ethanolamine transmembrane transporter activity
Enables the transfer of ethanolamine from one side of a membrane to the other. Ethanolamine (2-aminoethanol, monoethanolamine) is an amino alcohol that occurs widely in living organisms as a constituent of certain types of phospholipids, such as phosphatidylethanolamine.
Identifier: GO:0034228
Synonyms: 2-aminoethanol transmembrane transporter activity; ethanolamine permease activity; monoethanolamine transmembrane transporter activity
Parent terms: is a amine transmembrane transporter activity; is a alcohol transmembrane transporter activity
